# lev-11

Organism: Caenorhabditis elegans
Source: WormEnrichr library PPI Hubs BioGRID 2018
Set type: interaction partners of the named gene

Genes (27):
- apc-11 (Anaphase-promoting complex subunit 11)
- aspm-1 (Calponin-homology (CH) domain-containing protein)
- atn-1 (Alpha-actinin, sarcomeric)
- cye-1 (G1/S-specific cyclin-E)
- F33D11.10 (RNA helicase)
- gei-4 (BZIP domain-containing protein)
- inx-14 (Innexin-14)
- K06H7.1 (uncharacterized protein)
- kars-1 (Lysine--tRNA ligase)
- kxd-1 (KxDL domain-containing protein)
- mcm-6 (DNA replication licensing factor mcm-6)
- npp-19 (Nucleoporin NUP35)
- npp-3 (Nuclear Pore complex Protein)
- npp-4 (Nucleoporin p58/p45)
- pabp-2 (RRM domain-containing protein)
- pas-4 (Proteasome subunit alpha type-7)
- pas-7 (Proteasome subunit alpha type-3)
- pyk-1 (Pyruvate kinase)
- ran-4 (putative nuclear transport factor 2)
- rps-15 (Small ribosomal subunit protein uS19)
- rpt-4 (putative 26S proteasome regulatory subunit 10B)
- smo-1 (Small ubiquitin-related modifier)
- top-2 (DNA topoisomerase 2 top-2)
- unc-37 (Transcription factor unc-37)
- vbh-1 (RNA helicase)
- vps-4 (vesicle-fusing ATPase)
- zyg-1 (putative serine/threonine-protein kinase zyg-1)
